Organism: Homo sapiens
Source: Harmonizome dataset GeneRIF Biological Term Annotations
Set type: biological term
Association: gene-biological term associations from literature-supported statements describing functions of genes
Measurement: association by literature curation

Genes (46):
LIG1, TERF1, ERCC6, ERCC1, TERF2, MDM2, POLB, ERCC2, ATF4, AGER, XRCC1, NME1, PTEN, UBR3, HIF1A, APEX1, PARP1, ATM, MYC, GDNF, SIRT1, EGR1, APTX, NRF1, GFRA1,
PPP1R13L, TP53, PRKCB, OGG1, MITF, FEN1, GAPDH, APEX2, GADD45A, RNF4, BCL2, POT1, NPM1, XRCC3, ABCB1, NTHL1, GSTM1, YBX1, TDP1, RECQL4, PCNA

Set: ape1
